GO term: regulation of postsynapse to nucleus signaling pathway
Species: Rattus norvegicus
Database: Gene Ontology annotations
Description: Any process that modulates the frequency, rate or extent of postsynapse to nucleus signaling pathway.
Identifier: GO:1905539
Synonyms: regulation of postsynaptic signaling to nucleus
Parent terms: is a regulation of signal transduction
Regulates: regulates postsynapse to nucleus signaling pathway
Aspect: biological process
Evidence codes: EXP inferred from experiment; IDA direct assay; IEA electronic annotation; ISO sequence orthology

Genes annotated directly (2):
- Jak2 (Janus kinase 2): involved in, EXP (occurs in glutamatergic synapse; occurs in hippocampal formation) PMID:22284190; IDA (occurs in glutamatergic synapse; occurs in hippocampal formation) PMID:22284190
- Wnt3a (Wnt family member 3A): involved in, IEA; ISO
